# HOXC8 (homeobox C8)

Organism: Homo sapiens
Source: DoRothEA, low-confidence levels D and E
Confidence scale: A (highest, curated) to E (lowest, predicted from motifs or co-expression)

Confidence E, positive mode of regulation (21):
BTF3P11, C1orf94, CTNNA2, EN1, HOXA10, HOXA11, HOXA6, HOXC10, HOXC11, HOXC13, HOXC4, HOXC6, HOXC9, KRTAP4-7, L1CAM, MAP4, PRR9, PRRX1, SLCO6A1, SMOC2, TNFRSF11B
